Organism: Homo sapiens
Source: MSigDB 2026.2.Hs, GO biological process

Members (14):
DNMT1 MIR1-1 MIR140 MIR143 MIR145 MIR182 MIR199B MIR21 MIR214 MIR221 MYOCD OLFM2 PDGFB SOD2

Set: GOBP_PHENOTYPIC_SWITCHING
phenotypic switching
Exact source: GO:0036166
